GO term: detection of mechanical stimulus involved in sensory perception of touch
Species: Mus musculus
Database: Gene Ontology annotations
Description: The series of events involved in the perception of touch in which a mechanical stimulus is received and converted into a molecular signal.
Identifier: GO:0050976
Synonyms: perception of touch, detection of mechanical stimulus; perception of touch, sensory detection of mechanical stimulus; perception of touch, sensory transduction of mechanical stimulus; sensory detection of mechanical stimulus during perception of touch; sensory transduction of mechanical stimulus during perception of touch; tactition, sensory detection of mechanical stimulus
Parent terms: is a detection of mechanical stimulus involved in sensory perception; part of sensory perception of touch
Aspect: biological process
Evidence codes: IEA electronic annotation; IMP mutant phenotype; ISO sequence orthology; ISS sequence or structural similarity

Genes annotated directly (4):
- Kcna1 (potassium voltage-gated channel, shaker-related subfamily, member 1): involved in, IMP PMID:23473320
- Kcnk2 (potassium channel, subfamily K, member 2): involved in, ISS; ISO
- Kcnk4 (potassium channel, subfamily K, member 4): involved in, IMP PMID:19279663; ISS; ISO; IEA
- Tmem87a (transmembrane protein 87A): involved in, IMP PMID:38422143; ISO
